dorsal thick hair
Drosophila melanogaster, FlyBase phenotype annotations (phenotypic class, or the anatomical structure affected)

Small and broad dorsal hair of the dorsal region of the larval cuticle. There are 2 to 3 rows of hairs per segment. These rows are posterior to the smooth cuticle and anterior to the rows of dorsal fine hairs.

Identifier: FBbt:00004981
Synonyms: tertiary dorsal hair
Parent terms: is a larval dorsal hair

Genes whose perturbation gives this phenotype (3):
- hh (hedgehog): hh<8> PMID:8620835; hh<4> PMID:8620835; hh<ts2> PMID:10837029
- lin (lines): lin<2> PMID:8620835
- ptc (patched): ptc<9> PMID:8620835
